Organism: Sus scrofa
Source: Gene Ontology annotations
Aspect: biological process
Evidence codes: IBA biological aspect of ancestor; IEA electronic annotation; ISS sequence or structural similarity

Genes annotated directly (2):
- HTR1B (5-hydroxytryptamine receptor 1B): involved in, IEA; ISS
- PPP1R1B (protein phosphatase 1 regulatory inhibitor subunit 1B): involved in, IBA

Further genes annotated to more specific terms (13):
BLM CASP3 CASP6 CASP7 CASQ2 OPRM1 PPP1R9B RYR1 RYR2 SLC1A1 SLC1A3 SPIDR TGM2

GO term: cellular response to alkaloid
Any process that results in a change in state or activity of a cell (in terms of movement, secretion, enzyme production, gene expression, etc.) as a result of an alkaloid stimulus. Alkaloids are a large group of nitrogenous substances found in naturally in plants, many of which have extracts that are pharmacologically active.
Identifier: GO:0071312
Parent terms: is a response to alkaloid; is a cellular response to nitrogen compound
Child terms with annotated genes: cellular response to caffeine (3); cellular response to cocaine (3); cellular response to isoquinoline alkaloid (2); cellular response to staurosporine (3); cellular response to camptothecin (2)
